GOBP_REGULATION_OF_SYSTEM_PROCESS
Homo sapiens, MSigDB 2026.2.Hs, GO biological process

regulation of system process

Exact source: GO:0044057

Members (555):
ABAT ABCC8 ABCC9 ABCG5 ABCG8 ABL1 ACACB ACE ACE2 ACP3 ACTN3 ADCY10 ADGRD1 ADIPOQ ADM ADM2 ADM5 ADORA1 ADORA3 ADRA1A ADRA1B ADRA1D ADRA2A ADRA2B ADRA2C
ADRB1 ADRB2 ADRB3 AGER AGT AGTR1 AGTR2 AKAP6 AKAP9 ANK2 APELA APLN APLNR APOE APP AQP1 ARRB2 ASPH ATP1A1 ATP1A2 ATP1A3 ATP1B1 ATP1B2 ATP2A1 ATP2A2
ATP2A3 ATP2B1 ATP2B2 ATP2B3 ATP2B4 ATPSCKMT AVP AVPR1A AVPR1B AVPR2 BAIAP2 BDKRB2 BIN1 BMP10 BMP6 BMPR2 C12orf57 C1QTNF1 CACNA1C CACNA1D CACNA1G CACNA1H CACNA1S CACNA2D1 CACNA2D2
CACNA2D3 CACNA2D4 CACNB1 CACNB2 CACNB3 CACNB4 CACNG1 CALCA CALHM5 CALM1 CALM2 CALM3 CAMK2B CAMK2D CAMK2G CARTPT CASQ1 CASQ2 CASR CAV1 CAV3 CBLN1 CCL3 CCN3 CD38
CDK18 CELF2 CERS1 CHGA CHRM2 CHRM3 CHRNA2 CHRNA3 CHRNA7 CHRNB4 CLDN15 CLDN2 CLIC2 CNN1 CORIN CRH CRHBP CRHR1 CRHR2 CRY1 CRY2 CSRP3 CST7 CTDP1 CTNNA3
CTTN CUX2 CXADR CYBA CYP19A1 CYP2J2 CYP8B1 DAB2 DAG1 DAPK3 DCANP1 DES DICER1 DLG1 DLG4 DMD DMPK DOCK4 DOCK5 DRD2 DSC2 DSG2 DSP DVL1 ECE1
ECRG4 EDN1 EDN2 EDN3 EDNRA EDNRB EGR2 EHD3 EIF2AK3 EIF4A3 ELOVL4 EMP2 ENO1 ENPP7 EPB41 ERRFI1 F2R F2RL1 FAAH FABP5 FBXO32 FGA FGB FGF10 FGF12
FGF13 FGG FKBP1A FKBP1B FKBP1C FLNA FMR1 FOXN4 FOXO1 FOXO3 FOXP1 FTO FXYD1 G6PD GAL GALR1 GAS6 GATA4 GATA5 GBA1 GCH1 GDF9 GHRL GHSR GJA1
GJA5 GJC1 GJD3 GLP1R GLRA1 GLRX3 GNAI1 GNAQ GNAS GPD1L GPER1 GPR171 GRIA1 GRIK2 GRIN1 GRIN2A GRIN2B GRIN2C GRIN2D GRK2 GRM1 GRM5 GRP GSK3A GSTM2
GSTO1 HAMP HAND2 HCN1 HCN3 HCN4 HCRT HDAC4 HIP1R HRC HRH1 HRH2 HSP90AA1 HSPB7 HTR1A HTR2A HTR2C IGF1 IGFBP5 IL10 IL10RA IL6ST INHA INHBA INHBB
INPP5K INS IRX3 ISL1 ITGA2 ITGA4 ITGA9 ITGAX ITGB1 JAM2 JPH1 JPH2 JPH3 JPH4 JUND JUP KBTBD13 KCNA1 KCNA5 KCNB2 KCND2 KCND3 KCNE1 KCNE2 KCNE3
KCNE4 KCNE5 KCNH2 KCNH6 KCNIP1 KCNIP2 KCNJ12 KCNJ2 KCNJ3 KCNJ5 KCNK9 KCNMB2 KCNMB4 KCNN2 KCNQ1 KISS1 KISS1R KIT KLF4 LEP LMCD1 LMNA LPCAT3 LPIN1 LRRK2
MAG MAP2K1 MAPK8IP2 MC3R MEF2A MGLL MIR1-1 MIR133A1 MIR143 MIR145 MIR153-1 MIR17 MIR199A1 MIR199B MIR19A MIR19B1 MIR200C MIR208A MIR208B MIR20A MIR21 MIR214 MIR25 MIR26A1 MIR30B
MIR30E MIR328 MIR34B MIR34C MIR448 MIR499A MIR92A1 MLIP MMP2 MRGPRD MRGPRX1 MSTN MTG1 MTG2 MTMR2 MTNR1B MTPN MYBPC3 MYBPH MYH6 MYH7 MYH7B MYL2 MYL3 MYL4
MYL5 MYL9 MYLK MYLK2 MYMK MYOCD MYOG MYRF NALCN NALF1 NCMAP NEUROD1 NEUROG1 NKX2-5 NKX3-1 NLGN1 NLGN2 NLGN3 NLGN4X NMU NMUR2 NOL3 NOS1 NOS1AP NOS3
NOTCH1 NPFF NPPA NPPB NPR1 NPR3 NPSR1 NPVF NPY2R NR1H3 NR4A3 NRDC NRXN1 NTSR1 OPRK1 OPRPN OR51E2 OXGR1 OXT OXTR P2RX4 PAK1 PARD3 PARP1 PDE1C
PDE4B PDE4D PDE9A PDGFB PER2 PHOX2B PIK3CG PIRT PKP2 PLN PNOC POPDC2 PPARA PPARG PPP1R12B PPP3CA PRAP1 PRKACA PRKAR1B PRKCA PRKCZ PRKD1 PRKG1 PRKN PROK2
PTEN PTGER3 PTK2B PTPN1 PTPRO QKI RAB8B RANGRF RELN RETN RGS2 RGS4 RIMS1 RIMS2 RNF10 RNF207 RNF220 RNLS ROCK1 ROCK2 RYR2 S100A1 S100B SCN10A SCN1B
SCN2B SCN3B SCN4A SCN4B SCN5A SCT SETD3 SHANK1 SHANK3 SHOX2 SLC1A1 SLC22A5 SLC4A3 SLC8A1 SLC8A2 SLC8A3 SLC9A1 SLN SMAD3 SMAD4 SMAD7 SMR3A SMR3B SMTNL1 SNTA1
SOAT2 SOD1 SOX10 SPHK1 SPP1 SPTBN4 SPX SRC SRF SRI SSH1 STC1 STK39 STRIT1 STUB1 STX1A STX1B SUMO1 SVEP1 TAC1 TAC4 TACR1 TACR2 TACR3 TBC1D24
TBX18 TBX2 TBX5 TBXA2R TBXAS1 TENM4 TFF2 TGFB2 TH TIFAB TMEM100 TMEM108 TMEM161B TMEM25 TMEM65 TMEM98 TMIGD3 TNF TNFRSF1A TNFRSF1B TNFRSF21 TNNC1 TNNC2 TNNI1 TNNI3
TNNI3K TNNT1 TNNT2 TNNT3 TOMM70 TPM1 TPPP TRDN TRIM63 TRPA1 TRPC1 TRPC3 TRPM4 TRPV4 TSHZ3 TSPO TWF1 UCN UNC13B UNC79 UNC80 WNK3 WNT7A YWHAE YY1
ZC3H12A ZDHHC21 ZFHX2 ZMYND8 ZNF488
